Organism: Homo sapiens
Source: miEAA, GO Annotations indirect mature

microRNAs (404):
hsa-let-7a-3p, hsa-let-7b-3p, hsa-let-7c-5p, hsa-let-7f-1-3p, hsa-let-7f-2-3p, hsa-miR-1-3p, hsa-miR-106a-5p, hsa-miR-106b-5p, hsa-miR-1185-1-3p, hsa-miR-1185-2-3p, hsa-miR-1185-5p, hsa-miR-1193, hsa-miR-122-5p, hsa-miR-1225-3p, hsa-miR-1228-5p, hsa-miR-1233-3p, hsa-miR-1238-3p, hsa-miR-124-3p, hsa-miR-1246, hsa-miR-1252-5p, hsa-miR-1255a, hsa-miR-1255b-5p, hsa-miR-125b-5p, hsa-miR-126-3p, hsa-miR-127-5p,
hsa-miR-1270, hsa-miR-1271-3p, hsa-miR-1273h-5p, hsa-miR-1278, hsa-miR-128-1-5p, hsa-miR-128-3p, hsa-miR-129-5p, hsa-miR-1294, hsa-miR-1297, hsa-miR-1305, hsa-miR-130b-5p, hsa-miR-132-3p, hsa-miR-1321, hsa-miR-1322, hsa-miR-1324, hsa-miR-133b, hsa-miR-137-3p, hsa-miR-138-5p, hsa-miR-142-5p, hsa-miR-143-3p, hsa-miR-143-5p, hsa-miR-145-5p, hsa-miR-146a-5p, hsa-miR-148a-3p, hsa-miR-148b-3p,
hsa-miR-149-3p, hsa-miR-151a-3p, hsa-miR-153-3p, hsa-miR-155-3p, hsa-miR-155-5p, hsa-miR-15a-3p, hsa-miR-15b-5p, hsa-miR-16-1-3p, hsa-miR-16-5p, hsa-miR-17-5p, hsa-miR-181a-5p, hsa-miR-181b-5p, hsa-miR-181c-5p, hsa-miR-182-5p, hsa-miR-183-5p, hsa-miR-185-5p, hsa-miR-186-5p, hsa-miR-188-5p, hsa-miR-18b-5p, hsa-miR-192-3p, hsa-miR-192-5p, hsa-miR-197-5p, hsa-miR-1976, hsa-miR-199a-3p, hsa-miR-199a-5p,
hsa-miR-199b-5p, hsa-miR-200c-3p, hsa-miR-200c-5p, hsa-miR-202-3p, hsa-miR-203a-3p, hsa-miR-204-5p, hsa-miR-205-3p, hsa-miR-2052, hsa-miR-206, hsa-miR-208a-3p, hsa-miR-208b-3p, hsa-miR-20a-5p, hsa-miR-20b-5p, hsa-miR-210-3p, hsa-miR-211-5p, hsa-miR-2113, hsa-miR-2115-3p, hsa-miR-214-3p, hsa-miR-215-5p, hsa-miR-216a-5p, hsa-miR-217-5p, hsa-miR-218-5p, hsa-miR-22-3p, hsa-miR-221-3p, hsa-miR-222-3p,
hsa-miR-223-3p, hsa-miR-224-3p, hsa-miR-2392, hsa-miR-23b-3p, hsa-miR-2467-3p, hsa-miR-25-3p, hsa-miR-2682-3p, hsa-miR-26a-5p, hsa-miR-26b-5p, hsa-miR-298, hsa-miR-29a-3p, hsa-miR-29b-3p, hsa-miR-29c-3p, hsa-miR-300, hsa-miR-302b-5p, hsa-miR-302d-5p, hsa-miR-3065-5p, hsa-miR-30a-3p, hsa-miR-30a-5p, hsa-miR-30b-3p, hsa-miR-30b-5p, hsa-miR-30c-2-3p, hsa-miR-30c-5p, hsa-miR-30d-3p, hsa-miR-30d-5p,
hsa-miR-30e-3p, hsa-miR-30e-5p, hsa-miR-3117-5p, hsa-miR-3121-5p, hsa-miR-3125, hsa-miR-3127-3p, hsa-miR-3132, hsa-miR-3135a, hsa-miR-3145-5p, hsa-miR-3152-5p, hsa-miR-3157-5p, hsa-miR-3165, hsa-miR-3175, hsa-miR-3190-5p, hsa-miR-32-5p, hsa-miR-320a-3p, hsa-miR-324-5p, hsa-miR-328-3p, hsa-miR-328-5p, hsa-miR-329-3p, hsa-miR-330-3p, hsa-miR-331-3p, hsa-miR-335-3p, hsa-miR-335-5p, hsa-miR-339-5p,
hsa-miR-33a-5p, hsa-miR-33b-3p, hsa-miR-33b-5p, hsa-miR-340-5p, hsa-miR-34a-3p, hsa-miR-34a-5p, hsa-miR-34b-3p, hsa-miR-34c-5p, hsa-miR-3529-5p, hsa-miR-3605-5p, hsa-miR-3606-5p, hsa-miR-3609, hsa-miR-361-5p, hsa-miR-3614-5p, hsa-miR-3617-5p, hsa-miR-362-3p, hsa-miR-3620-3p, hsa-miR-363-3p, hsa-miR-3658, hsa-miR-3662, hsa-miR-3667-3p, hsa-miR-367-3p, hsa-miR-3678-3p, hsa-miR-3679-5p, hsa-miR-3689a-3p,
hsa-miR-3689b-3p, hsa-miR-3689c, hsa-miR-3692-3p, hsa-miR-373-3p, hsa-miR-376c-3p, hsa-miR-379-5p, hsa-miR-381-3p, hsa-miR-3916, hsa-miR-3926, hsa-miR-3929, hsa-miR-3941, hsa-miR-3944-5p, hsa-miR-410-3p, hsa-miR-411-5p, hsa-miR-425-5p, hsa-miR-4257, hsa-miR-4266, hsa-miR-4269, hsa-miR-4270, hsa-miR-4272, hsa-miR-4282, hsa-miR-4287, hsa-miR-4306, hsa-miR-4307, hsa-miR-4316,
hsa-miR-432-5p, hsa-miR-4433a-3p, hsa-miR-4433b-3p, hsa-miR-4441, hsa-miR-4465, hsa-miR-4470, hsa-miR-4474-5p, hsa-miR-4486, hsa-miR-449a, hsa-miR-449b-5p, hsa-miR-4504, hsa-miR-4514, hsa-miR-451a, hsa-miR-4524b-3p, hsa-miR-4531, hsa-miR-4537, hsa-miR-455-5p, hsa-miR-4635, hsa-miR-4642, hsa-miR-4644, hsa-miR-4649-5p, hsa-miR-466, hsa-miR-4666a-3p, hsa-miR-4672, hsa-miR-4683,
hsa-miR-4685-3p, hsa-miR-4690-3p, hsa-miR-4691-5p, hsa-miR-4692, hsa-miR-4694-3p, hsa-miR-4697-3p, hsa-miR-4711-3p, hsa-miR-4716-5p, hsa-miR-4722-3p, hsa-miR-4728-5p, hsa-miR-4729, hsa-miR-4739, hsa-miR-4742-5p, hsa-miR-4753-3p, hsa-miR-4756-5p, hsa-miR-4776-3p, hsa-miR-4786-5p, hsa-miR-4789-5p, hsa-miR-4793-3p, hsa-miR-4793-5p, hsa-miR-4797-5p, hsa-miR-4802-3p, hsa-miR-483-3p, hsa-miR-484, hsa-miR-486-5p,
hsa-miR-489-3p, hsa-miR-496, hsa-miR-497-3p, hsa-miR-497-5p, hsa-miR-499a-5p, hsa-miR-5003-5p, hsa-miR-500a-3p, hsa-miR-500a-5p, hsa-miR-5010-3p, hsa-miR-504-5p, hsa-miR-505-3p, hsa-miR-506-3p, hsa-miR-508-5p, hsa-miR-5192, hsa-miR-5196-3p, hsa-miR-519d-3p, hsa-miR-520a-3p, hsa-miR-520c-3p, hsa-miR-522-3p, hsa-miR-526b-3p, hsa-miR-526b-5p, hsa-miR-539-5p, hsa-miR-541-3p, hsa-miR-542-3p, hsa-miR-543,
hsa-miR-545-3p, hsa-miR-548ae-3p, hsa-miR-548ah-3p, hsa-miR-548ah-5p, hsa-miR-548aj-3p, hsa-miR-548am-3p, hsa-miR-548aq-3p, hsa-miR-548at-5p, hsa-miR-548c-3p, hsa-miR-548j-3p, hsa-miR-548s, hsa-miR-548x-3p, hsa-miR-550a-3-5p, hsa-miR-550a-3p, hsa-miR-550a-5p, hsa-miR-550b-2-5p, hsa-miR-552-5p, hsa-miR-556-5p, hsa-miR-5580-3p, hsa-miR-5582-3p, hsa-miR-561-3p, hsa-miR-5680, hsa-miR-5682, hsa-miR-5685, hsa-miR-5692a,
hsa-miR-5696, hsa-miR-5701, hsa-miR-571, hsa-miR-579-3p, hsa-miR-580-3p, hsa-miR-590-3p, hsa-miR-603, hsa-miR-605-5p, hsa-miR-6074, hsa-miR-608, hsa-miR-6089, hsa-miR-610, hsa-miR-6126, hsa-miR-6134, hsa-miR-620, hsa-miR-630, hsa-miR-641, hsa-miR-6499-3p, hsa-miR-6500-3p, hsa-miR-6502-3p, hsa-miR-6505-5p, hsa-miR-6508-5p, hsa-miR-651-3p, hsa-miR-6512-3p, hsa-miR-6516-5p,
hsa-miR-654-5p, hsa-miR-656-3p, hsa-miR-661, hsa-miR-664b-3p, hsa-miR-670-3p, hsa-miR-6715b-5p, hsa-miR-6716-5p, hsa-miR-6720-5p, hsa-miR-6727-3p, hsa-miR-6729-5p, hsa-miR-6731-5p, hsa-miR-6734-3p, hsa-miR-6743-3p, hsa-miR-6747-3p, hsa-miR-6749-3p, hsa-miR-6754-5p, hsa-miR-6755-5p, hsa-miR-6756-3p, hsa-miR-6758-3p, hsa-miR-6779-5p, hsa-miR-6780a-5p, hsa-miR-6781-3p, hsa-miR-6785-5p, hsa-miR-6791-3p, hsa-miR-6792-3p,
hsa-miR-6793-3p, hsa-miR-6799-5p, hsa-miR-6808-3p, hsa-miR-6817-3p, hsa-miR-6826-3p, hsa-miR-6829-3p, hsa-miR-6832-3p, hsa-miR-6836-3p, hsa-miR-6844, hsa-miR-6849-3p, hsa-miR-6859-5p, hsa-miR-6864-5p, hsa-miR-6865-3p, hsa-miR-6866-3p, hsa-miR-6871-3p, hsa-miR-6873-3p, hsa-miR-6879-3p, hsa-miR-6880-5p, hsa-miR-6883-5p, hsa-miR-6888-5p, hsa-miR-7-1-3p, hsa-miR-7-2-3p, hsa-miR-708-5p, hsa-miR-7106-5p, hsa-miR-7110-3p,
hsa-miR-7151-5p, hsa-miR-744-5p, hsa-miR-758-3p, hsa-miR-765, hsa-miR-766-3p, hsa-miR-767-5p, hsa-miR-769-5p, hsa-miR-7703, hsa-miR-7843-3p, hsa-miR-7850-5p, hsa-miR-8055, hsa-miR-8067, hsa-miR-8071, hsa-miR-8085, hsa-miR-8485, hsa-miR-877-3p, hsa-miR-9-5p, hsa-miR-92a-3p, hsa-miR-92b-3p, hsa-miR-93-5p, hsa-miR-935, hsa-miR-939-3p, hsa-miR-942-3p, hsa-miR-944, hsa-miR-95-5p,
hsa-miR-96-5p, hsa-miR-98-3p, hsa-miR-98-5p, hsa-miR-99b-5p

microRNA set: negative regulation of DNA damage response, signal transduction by p53 class mediator (GO:0043518)
